# Asthma, Occupational

Organism: Homo sapiens
Source: DisGeNET, curated associations
Class: Disease or Syndrome

Associated genes (10):
- TNF (tumor necrosis factor): score 0.32; CTD; 1 papers
- CDH17 (cadherin 17): score 0.30; CTD; 1 papers
- PLA2G4A (phospholipase A2 group IVA): score 0.30; CTD; 1 papers
- PRKCA (protein kinase C alpha): score 0.30; CTD; 1 papers
- PRKD1 (protein kinase D1): score 0.30; CTD; 1 papers
- PTGS1 (prostaglandin-endoperoxide synthase 1): score 0.30; CTD; 1 papers
- PTGS2 (prostaglandin-endoperoxide synthase 2): score 0.30; CTD; 1 papers
- TGFB1 (transforming growth factor beta 1): score 0.30; CTD; 1 papers
- HERC2 (HECT and RLD domain containing E3 ubiquitin protein ligase 2): score 0.30; CTD; 1 papers
- TENM3 (teneurin transmembrane protein 3): score 0.30; CTD; 1 papers

UMLS: C0264423
